Organism: Homo sapiens
Source: ChEA3 tissue library, lymphatic
Content: genes co-expressed with the factor in samples of this tissue

Co-expressed genes (300):
AURKC, SMYD4, DEFB108A, RP11-160K17.1, ZNF114P1, NDUFB4P4, RP5-1051D14.2, RP11-433B3.1, RP11-360K13.2, AC008173.1, HIGD1AP2, KRT18P53, KRTAP19-10P, MRPS35P2, PRAMEF26, TRIM60P9Y, RP11-429G17.2, AC009491.2, AC063976.2, AP000244.11, IGHVIII-5-1, IGLVI-42, RP1-91N13.1, RP11-21I4.4, RP11-341A22.1,
RP11-97I14.1, RP11-989E6.1, TRIM60P3Y, USP9YP25, ZNF736P3Y, TUBB4BP1, SLC25A18P1, UBE2V1P4, AP000567.27, CSN1S2AP, IGLVI-38, LA16C-2F2.5, RP11-665C14.1, RP11-132E11.3, B4GALNT2P1, CYP3A54P, RP11-2G1.3, RP11-432M8.15, RP3-393B19.1, USP9YP12, RPL23AP54, OR4U1P, AC073143.1, RP11-656A10.1, BUD31P1,
RP11-208C17.4, RPS14P7, RP1-90J20.14, RP11-221H10.1, AP006288.1, RPP40P1, NAP1L4P2, RP11-1081L13.5, RP11-373F14.2, RP11-75N20.2, RP11-760D2.9, AC009965.1, ABC8-43014700C16.1, AC004386.3, AC005042.1, AC005176.3, AC006366.3, AC006390.4, AC006499.9, AC006989.2, AC007322.5, AC007967.2, AC008622.1, AC008641.1, AC009121.1,
AC009161.1, AC010086.5, AC010141.6, AC010518.2, AC011380.1, AC012363.1, AC016734.1, AC018902.1, AC022210.1, AC026185.1, AC026449.1, AC055866.1, AC063956.1, AC063956.2, AC069499.1, AC073130.2, AC074033.1, AC087651.1, AC091304.1, AC098784.1, AC104581.1, AC105009.1, AC107399.1, AC126407.1, AC137527.2,
AF228730.5, AJ239318.1, AL049872.1, AL050303.12, AL135842.1, AL138751.1, AL158839.1, AL162426.1, AL353997.11, AL356135.1, AL645922.1, AP001888.1, BRK1P2, CDY19P, CDY8P, CH17-184J24.2, CH17-184J24.3, CH17-184J24.4, CH17-184J24.5, CH17-220P3.1, CH17-220P3.2, CH17-220P3.3, CR753845.1, CR759815.1, CR847794.1,
CT476828.1, CT476828.10, CT476828.12, CT476828.13, CT476828.14, CT476828.15, CT476828.16, CT476828.17, CT476828.18, CT476828.19, CT476828.2, CT476828.23, CT476828.24, CT476828.25, CT476828.3, CT476828.4, CT476828.6, CT476828.7, CT476828.8, CT476828.9, CT47A10, CT47A2, CT47A3, CT47A4, CT47A5,
CT47A8, CT47A9, CTC-360J11.6, CTC-394G3.1, CTD-2031P19.4, CTD-2057D4.2, CTD-2151L9.2, CTD-2331H12.9, CTD-2351A8.1, CTD-2579N5.4, DUX4L1, DUX4L2, DUX4L3, DBET, DUX4L5, DUX4L6, DUX4L7, DUX4L8, FABP5P13, FAM90A18, FAM90A19, GAGE12C, GAGE12D, GRAMD4P6, GS1-383H3.6,
GU182339.6, GU182343.7, GU182354.3, GU182354.5, GU182358.3, HMGB1P22, HMGN1P32, HNRNPDLP3, HPRT1P3, IGHD1-1, IGHD1-14, IGHD1-20, IGHD1-26, IGHD1-7, IGHD1OR15-1A, IGHD1OR15-1B, IGHD2-21, IGHD4-11, IGHD4-17, IGHD4-23, IGHD4-4, IGHD4OR15-4A, IGHD4OR15-4B, IGHD5-12, IGHD5-18,
IGHD5-24, IGHD5-5, IGHD5OR15-5A, IGHD5OR15-5B, IGHD6-13, IGHD6-19, IGHD6-25, IGHD6-6, IGHD7-27, IGHVII-1-1, IGHVII-65-1, IGHVII-67-1, IGHVIII-22-2, IGHVIII-5-2, IGKV3-25, ISCUP1, KB-1410C5.4, KRTAP19-11P, KRTAP8-2P, KSR1P1, MICG, MRPS18BP1, MTCO2P24, MTCO2P4, MTCO3P30,
MTCO3P46, MTCYBP6, MTND1P1, MTND1P12, MTND2P3, MTND3P20, MTND3P3, MTND4LP19, MTND4LP20, MTND4LP25, MTND4P28, MTND5P22, MTND5P34, MTND6P6, MTRNR2L9, NMTRS-TGA3-1, OFD1P13Y, OR10AK1P, OR2AD1P, OR4T1P, OR5BM1P, PPIAP17, PRR20FP, RAB9AP5, RBBP4P6,
REXO1L4P, REXO1L9P, RP1-197J16.2, RP1-232L24.5, RP1-60G11.1, RP1-66C13.2, RP11-1030E3.2, RP11-1118M6.2, RP11-11L12.2, RP11-1217F2.20, RP11-132E11.4, RP11-1437A8.2, RP11-1437A8.7, RP11-145M9.2, RP11-147B8.3, RP11-14J7.1, RP11-157B13.1, RP11-157B13.10, RP11-157B13.14, RP11-164O23.5, RP11-165D20.1, RP11-168P6.2, RP11-185J20.2, RP11-19P22.3, RP11-1O2.2,
RP11-226F19.1, RP11-23E10.5, RP11-23E10.7, RP11-248E9.1, RP11-248E9.4, RP11-267M23.5, RP11-292I17.1, RP11-296L20.1, RP11-304C16.3, RP11-317P15.6, RP11-324E6.8, RP11-325M4.2, RP11-32B5.4, RP11-368E13.1, RP11-375D13.1, RP11-395E19.5, RP11-402P6.5, RP11-432L12.1, RP11-432M8.10, RP11-432M8.14, RP11-432M8.4, RP11-432M8.7, RP11-434J24.3, RP11-440D17.1, RP11-445P19.2

Transcription factor: TBX6 (T-box transcription factor 6)
